RORB (RAR related orphan receptor B)
Homo sapiens, ChEA3 tissue library, liver

Content: genes co-expressed with the factor in samples of this tissue

Co-expressed genes (300):
KCNB2, SFTPB, WFDC12, MYL1, MYH8, FAM216B, HAUS1P3, PCDHB12, AP000641.1, NECAP1P1, PPL, NMU, QRFPR, NAPSA, NDST4, CYB561A3, LHX8, OR5P3, OR5P1P, PCDH9, CYP4B1, AQP4, RP11-810K23.10, KLRF2, MTRNR2L4,
DDX10P2, SLC47A2, PCDHB8, PCDHB11, DRP2, PAX6, KRT13, VSX2, EZHIP, MS4A15, PCDHB17P, FAM221B, ABCD2, SORT1, SCNN1A, HOATZ, AC103563.3, SPANXB1, CDH7, CERS3, RTN1, NWD1, SEMA3E, AKIRIN1P1, FTH1P11,
KCNG4, CNTN5, DNAH9, RP11-34P1.1, AC103563.2, TOB2, PCDHB6, CIMAP1A, BRINP3, EDN2, SNX18P14, EXD1, NAA11, CTD-2666L21.3, CSMD1, RP13-34L8.7, PLCL1, BCRP9, CLIC5, RP11-71B7.1, TP63, OR13K1P, TTC16, FAM120A2P, KNOP1P5,
RP11-58O3.1, CYP4F32P, TPI1P3, RP11-241F15.10, CA15P2, EEF1A1P2, HSP90AA2P, AC090602.2, SPHAR, CH17-53B9.2, DOCK11P1, CTD-2228K2.1, EFCAB14P1, BRD7P2, RP11-313C15.2, CHTF8P1, SAP18P2, FKBP4P2, ABC13-47656900H15.1, RPL7P21, ATP1B3P1, SLC25A38P1, HIGD1AP18, RP11-488C13.1, SEPHS1P4,
RP11-340I6.6, RP11-347H15.2, GPC1, ACTG1P22, PPP1R42, RBM17P1, IL6STP1, RTN3P1, RPL17P19, SLC31A1P1, UBQLN4P1, RPL9P28, RP3-472M2.2, FHP1, AMY1C, AC126365.1, CPAMD8, ATF4P4, ADAMTS7P1, SAGE1, RP11-106M3.5, AC098592.7, RP3-514P16.1, SPAG6, RP11-47G11.2,
AC005822.1, FADS3, NKX2-1, RWDD4P1, VSTM2L, HNRNPA1P12, HECW1, CNOT6LP1, PCDHA6, PCDH11Y, RP11-82K18.2, RPS10P3, RP1-317E23.6, ATP5F1AP2, EPHA5, MTCL1P1, DPYSL2, RDH5, MATN4, GGT5, RASGEF1C, AC136616.1, MTRNR2L1, G6PD, KRT8P2,
GAPDHP58, RP1-232L22__B.1, NF1P4, HTR2C, ZDHHC20P4, KRT18P29, RPL31P13, TRIML1, MTRNR2L12, GXYLT1P5, C6orf118, SIX6, DNAH7, EXTL1, OR7E39P, RNASEH1P2, CCDC27, S100G, AC012078.2, EMC3-AS1, FTH1P10, TMEM38A, EEF1A1P19, ROS1, SPANXC,
SPANXN1, ATP13A4, RP11-281B1.2, GXYLT1P6, RP11-51O6.1, RP11-290H9.2, MED15P8, FITM2, DCANP1, PCDHB13, RP11-644F5.10, FAM185BP, RP11-136C24.3, DUX4L9, NF1P7, SPANXA1, SPANXA2, BDH2P1, TLE1P1, ERICH6B, DAPK2, ZBBX, CLEC2A, TRPM3, RPS4XP22,
CARS1P2, PMS2P9, C19orf48P, AC073464.11, ADARB2, RPL7AP58, MAOA, SPATA1, TRPC6, NRBF2P5, IL9RP3, FP325317.1, HAUS6P3, IFT56, NAMPTP1, PCDHB9, DAPL1, MTCO1P48, TTC39CP1, RPL21, PDCD6IPP1, PCDHGA3, AC130360.7, ART3, ZNF570,
SLC36A2, RP11-235P11.1, HES7, DPP3P2, RAB11FIP1, RPL12P16, EMP2, ZXDA, NTN3, ZMYM2, TACR1, HHLA2, MAP3K19, USP53, PCDHB4, SAMD15, KLHL2P1, RPA2P3, LUZP4, PNPLA2, MTX1LP, PCDHB2, MTRNR2L6, RNF41, FOXI3,
CDH20, MYO5BP3, ATP1A2, RP11-108N13.1, LPIN1, RP11-572H4.1, CRABP1, PCDHB10, RP11-560A7.1, MCOLN2, CPD, POLN, LAMB4, RP1-154J13.3, C2orf81, GAGE12C, GAGE12D, ATP8A1, CTC-479C5.12, DUX4L34, ADCY8, CYB5R3, AMPH, RP11-510I21.1, NPM1P14,
EID3, RP11-345E19.2, HDAC1P2, FAT2, KCTD19, CD70, RP11-776K3.1, NF1P8, ADAM20P3, ALDH3A1, RP11-262H14.5, PCDHGB6, NAP1L6P, NPM1P10, BNIP3P1, PCDHAC1, ABTB3, SCN2B, KB-1562D12.3, RPL12P45, ZNF75A, RABGGTB, RP11-104D21.1, DUX4L35, KDR
